Disease: congenital disorder of glycosylation type IId
Species: Drosophila melanogaster
Database: Alliance of Genome Resources disease annotations
Description: A congenital disorder of glycosylation type II that has material basis in an autosomal recessive mutation of the B4GALT1 gene on chromosome 9p21.1.
Identifier: DOID:0070256
Synonyms: B4GALT1-CONGENITAL DISORDER OF GLYCOSYLATION; B4GALT1-RELATED CONDITION; CDG2D; CDG IID; CDGIID; congenital disorder of glycosylation type 2D
Parent terms: is a congenital disorder of glycosylation type II; is a autosomal recessive disease
Evidence codes: IEA electronic annotation

Associated genes (1):
- beta4GalNAcTA (beta1,4-N-acetylgalactosaminyltransferase A): implicated via orthology, IEA based on B4GALT1 (Hsa)
